Organism: Homo sapiens
Source: ChEA3 tissue library, upper GI
Content: genes co-expressed with the factor in samples of this tissue

Co-expressed genes (300):
CRYBB3, ANKAR, CERT1, EID2, SPMIP4, FAM153A, CFAP144P1, CCDC200, PIGBOS1, RP11-404O13.4, RPS20P24, PLCH1, AC012671.2, RP11-420H19.3, POTEB3, RP11-348H3.5, PPIAL4A, RP11-44F14.1, RP11-241F15.10, RPS4XP23, QPCTL, ARHGAP24, THAP1, AL365202.1, RP11-306I1.1,
MAP3K4, RPSAP27, ELF2, ANKRD44, BTG3P1, RP1-138B7.4, PINLYP, RP3-347M6.1, BCORL1, SSX2, CTC-512J14.1, C16orf86, RP11-560I19.2, DMC1, ZSCAN18, FCRL1, ZNF320, AC108059.1, RP11-667F9.1, FAM238B, NPFFR2, ALG14, IFITM9P, MCPH1, PRAMEF14,
RPL7P58, RPL18AP3, FAM120B, AC011043.1, LIN37, IGHV3-73, ELOCP19, PPP1R2B, C19orf25, MCF2, CHRM2, RPS29, CTD-2014B16.2, RP4-604A21.1, PPP1R36, CPLANE1, RPL26P30, RP11-615I16.1, POC5, SLC25A16, NUP58, ZNF440, HINFP, WSB1, CTC-232P5.4,
TBR1, RP11-349N19.2, RP3-455J7.3, KIAA0825, LRRC37A7P, TNFRSF25, PRSS54, AL136097.1, RFPL3S, RPS10P20, AC018463.5, EXOSC9, PSMC1P3, ITK, SLC19A3, GORAB, CACNA2D3, SLC35E2B, THBS3, ZC3H12D, SFXN2, UNC5C, STS, GALNT8, NUDT7,
MOG, TMEM161A, PCDHGB9P, FER1L5, CDKAL1, ZNF224, PACRG, PROX2, AC010677.5, ACTMAP, RP11-407P2.1, ADCK1, DUSP15, H4C11, WDR19, RPL21P75, RP11-396M11.1, YWHAEP7, NDC80, CTIF, NUP42, TECPR2, OSR2, TBX6, ACTR6,
MRE11, ADAMTS2, METTL24, NRAP, FBXO42, PHTF2, SPIB, RP3-342P20.2, ONECUT1, GPC6, PJVK, SLC12A1, ZSCAN5A, SUPV3L1, ZNF713, H3P16, MYPN, AP000275.65, AC093107.7, LINC02898, AL590235.1, LSMEM2, ZNF19, RP11-234N17.1, ZNF841,
RP11-9J18.1, CMAS, NXPE3, TSC22D2, LNPK, C2orf92, MYO19, RPS15AP17, SMIM10L1, ARHGAP30, WDR97, FAM106A, CUL2, POTEH, EMILIN3, KASH5, RP11-597G23.1, SIRPB1, CTD-2090I13.3, FBXO43, PEX2, DPY19L2P4, CATSPER2P1, BARD1, CCDC9B,
RORC, TWIST2, WNT5B, CYP21A2, ASCC1, RNF24, AC016727.3, ELMOD3, BDH1, INTS11, RBM28, TPST1, NPTX1, RPL23AP15, BACC1, QRICH1, H2AC20, TCF24, MEIOC, RPS26P31, RP11-296A18.5, ZNF850, IGF2BP1, XPNPEP3, CCDC163,
ST6GALNAC5, DNAJC25-GNG10, ZNF286A, HMGB1P10, NAP1L4P3, CTB-50L17.10, LONP2, GLUD1P2, CATSPERG, KLRD1, TCF25, SLC36A2, RP11-477G18.2, TK2, VTI1A, ZNF844, ENAM, TFAP4, EEF1DP3, C10orf53, PGBD5, CBR4, AC107081.1, SPRYD4, RPL5P22,
SLC30A9, PFN1P8, RP11-114H7.1, ARSG, TRIM72, FSD1L, NBR2, SS18L2, KIF6, BMP8A, ZNF663P, RP11-360D2.2, DOC2A, TFAP2B, FREM1, CLCN2, HAUS1, SLC35H1, DHRS2, PIK3C3, ZNF492, RP11-248J23.5, FRS2, PLCL1, CD302,
NIBAN3, IGHMBP2, ID4, HDAC10, RP11-111F16.2, CASKIN1, PDCL, TERB1, HMGB3, XRN1, AC018892.9, MCOLN3, MTCO1P22, MSH5, STX10, RPL7P1, SAV1, TNNT3, ZNF98, KRT8P33, EP400P1, KIAA0319L, DNAJC27, TRIM33, FAM185BP,
HAUS7, IMPG2, ADM2, ACSM2A, ILDR1, PHF3, NR2F1, RP11-371A22.1, ZPLD1, H2BC5, C2orf81, NKTR, DLG1, ZNF37A, LUC7L2, SESN3, FTH1P8, PEAK3, ZNF264, TTLL9, ADORA2A, TEKT3, ARL17A, AP3B2, RP11-170M17.2

Transcription factor: ZNF441 (zinc finger protein 441)
